# positive regulation of intracellular mRNA localization (GO:1904582)

Organism: Homo sapiens
Source: miEAA, GO Annotations indirect mature

microRNAs (165):
hsa-miR-6734-3p, hsa-miR-6721-5p, hsa-miR-5581-5p, hsa-miR-4756-5p, hsa-miR-4709-3p, hsa-miR-6853-3p, hsa-miR-6833-3p, hsa-miR-6832-3p, hsa-miR-181d-5p, hsa-miR-98-5p, hsa-miR-30e-3p, hsa-miR-5582-3p, hsa-miR-4684-5p, hsa-miR-6883-5p, hsa-miR-6771-3p, hsa-miR-3919, hsa-miR-6829-3p, hsa-miR-30c-5p, hsa-miR-6731-5p, hsa-miR-3140-3p, hsa-miR-4447, hsa-miR-4481, hsa-miR-3074-5p, hsa-miR-6888-5p, hsa-miR-155-5p,
hsa-miR-506-3p, hsa-miR-7113-5p, hsa-miR-513a-5p, hsa-miR-548e-3p, hsa-miR-9500, hsa-miR-30a-5p, hsa-miR-8085, hsa-miR-5580-3p, hsa-miR-126-5p, hsa-miR-8070, hsa-miR-5698, hsa-miR-124-3p, hsa-miR-423-5p, hsa-miR-548ar-3p, hsa-miR-3182, hsa-miR-149-3p, hsa-miR-5692c, hsa-miR-103a-2-5p, hsa-miR-605-3p, hsa-miR-5579-5p, hsa-miR-498-5p, hsa-miR-92a-2-5p, hsa-miR-3681-3p, hsa-miR-4441, hsa-miR-4685-5p,
hsa-miR-4768-5p, hsa-miR-29a-3p, hsa-miR-656-3p, hsa-miR-7112-5p, hsa-miR-30d-3p, hsa-miR-6870-5p, hsa-miR-190a-3p, hsa-miR-183-5p, hsa-miR-4728-5p, hsa-miR-3675-3p, hsa-miR-6089, hsa-miR-3977, hsa-miR-6732-5p, hsa-miR-1275, hsa-miR-6077, hsa-miR-6754-5p, hsa-miR-376a-5p, hsa-miR-3614-3p, hsa-miR-3123, hsa-miR-219b-3p, hsa-miR-3686, hsa-miR-4317, hsa-miR-5692b, hsa-miR-3175, hsa-miR-548f-3p,
hsa-miR-548at-5p, hsa-miR-1271-5p, hsa-miR-30a-3p, hsa-miR-3944-5p, hsa-miR-182-5p, hsa-miR-1321, hsa-miR-6868-3p, hsa-miR-5011-5p, hsa-miR-181b-5p, hsa-miR-208a-5p, hsa-miR-4472, hsa-miR-30b-5p, hsa-miR-5190, hsa-miR-6836-3p, hsa-miR-548az-3p, hsa-miR-4665-5p, hsa-miR-27b-3p, hsa-miR-548g-3p, hsa-miR-3157-5p, hsa-miR-193b-5p, hsa-miR-6791-3p, hsa-miR-6793-5p, hsa-miR-1207-5p, hsa-miR-548a-3p, hsa-miR-208b-5p,
hsa-miR-5008-5p, hsa-miR-4493, hsa-miR-4524a-3p, hsa-miR-495-5p, hsa-miR-6083, hsa-miR-4525, hsa-miR-7111-5p, hsa-miR-346, hsa-miR-6778-3p, hsa-miR-4795-3p, hsa-miR-4745-5p, hsa-miR-335-3p, hsa-miR-548c-3p, hsa-miR-516b-5p, hsa-miR-6126, hsa-miR-30e-5p, hsa-miR-4723-5p, hsa-miR-3152-5p, hsa-miR-1277-5p, hsa-miR-4782-5p, hsa-miR-382-5p, hsa-miR-6507-5p, hsa-miR-216a-3p, hsa-let-7a-5p, hsa-miR-5700,
hsa-miR-548av-3p, hsa-miR-128-3p, hsa-miR-4297, hsa-miR-16-5p, hsa-miR-4739, hsa-miR-586, hsa-miR-1299, hsa-miR-548an, hsa-miR-27a-3p, hsa-miR-17-3p, hsa-miR-4753-3p, hsa-miR-6785-5p, hsa-miR-4504, hsa-miR-581, hsa-miR-6798-5p, hsa-miR-3910, hsa-miR-5706, hsa-miR-4763-3p, hsa-miR-6134, hsa-miR-100-3p, hsa-miR-30d-5p, hsa-miR-3667-3p, hsa-miR-6499-3p, hsa-miR-5010-5p, hsa-miR-8061,
hsa-miR-4760-5p, hsa-miR-4720-3p, hsa-miR-4270, hsa-miR-7852-3p, hsa-miR-6837-5p, hsa-miR-181a-5p, hsa-miR-624-3p, hsa-miR-3148, hsa-miR-181c-5p, hsa-miR-625-5p, hsa-miR-96-5p, hsa-miR-302f, hsa-miR-569, hsa-miR-3185, hsa-miR-6809-3p
